Astrocytoma_CNS - Brain (MMHCC)_GSE4290
Homo sapiens, Harmonizome dataset GEO Signatures of Differentially Expressed Genes for Diseases

Study: GSE4290
Link: http://www.ncbi.nlm.nih.gov/geo/query/acc.cgi?acc=GSE4290
Set type: disease perturbation
Association: gene-disease associations by differential expression of gene following disease perturbation
Measurement: gene expression by microarray

Increased expression (300):
RFX5, YARS2, DAZAP2, HERPUD2, TTC23, NOB1, PIGG, HAGH, NAA35, AKR1A1, ABI3, UBE2D4, SART3, BLOC1S5, TUT7, EEF2K, ATP5MC2P1, TMEM204, AZI2, MERTK, ZNF267, PHF20, GOLGA2, AP3B1, WASHC4,
STK38L, SF3B2, ECI1, DHRS7, USF2, PALB2, CDKN2AIP, BNIP1, COMMD10, ATP5PD, MAEA, METTL13, KRIT1, BLOC1S3, ASB8, MORF4L1, KRABD3, CAPN2, CCNI, RPL35, PODNL1, AKAP9, RAD51B, FGFR1OP2, TEX10,
MCEE, WDPCP, ASNSD1, HEXIM1, RSAD1, COX17, CCDC9, CSTPP1, GYG1, PGPEP1, CCDC25, SENP3, SNX17, BNIP2, PNKD, BAG6, POLR1G, CYP2U1, TMEM86A, CDC37, TOE1, CCM2, CERS3, SERGEF, KIAA0586,
CYB5R4, KLHL12, USP4, BICRA, DAG1, KIF5B, XRN1, JRKL, ARL6IP1, NEURL3, ALKBH8, PNPO, MTO1, INTS8, HADHA, DTD1, SLC34A3, DHX16, MON1B, SUN5, GATAD2A, IPO9, DDX59, ITSN1, PSMC5,
AMACR, RREB1, PLEKHA2, ZNF200, BTN2A2, ZNF629, METAP2, MRPS31, VPS8, OR7E104P, NDUFB4, POLR1B, ORC2, USP16, TNRC6A, RPS27A, RBM25, THUMPD1, ADD1, PAK1IP1, RMND1, HMG20A, ZNF189, THAP1, ZNF443,
RADIL, DHX38, TMEM184C, ZNF358, SRRT, MED23, ENO3, BECN1, CIAO1, PSMD4, FAAP24, TCAF1, DERL3, ASB16, SNAP29, RABL6, CNOT10, AA06, MTX1, SLC39A13, BTN3A1, H2AZ2, RPS28, MBTPS1, UBA1,
ANAPC16, BRWD3, ATAD2, LYAR, HEATR5B, SRP68, SYNGR1, CDK9, RARA, CD59, TIGD5, MRPL11, ABCC5, NOP53, ZC3H10, TRIM39, ZNF763, CEP350, MRM3, ESRRA, MYPOP, ERP44, AMZ2, PCM1, ATXN1,
HEXA, AFF1, HIC2, ENPP3, PLPP5, RBM4B, TOM1, COMTD1, ZCCHC10, LEMD2, PPP1R12A, VGLL4, WDR74, PRIM2, GORASP1, GON4L, SMARCA4, PPRC1, SF3B3, ZFP62, SENP1, PTAR1, COX7CP1, PRPF19, OR3A3,
LOC440434, ZBTB9, LINC00628, FLT4, DIABLO, RSRC2, RPL36AP52, ZNF254, SCRIB, DEXI, RUFY3, ZNF592, EIF3C, EPRS1, TMEM192, C11ORF48, TNFAIP1, LOC113230, CWC27, CPSF3, MAP3K7, SLC66A1, DENND1B, SLC39A1, CHCHD2,
RAB31, IPO8, DDX19B, ADGRG6, TMEM53, TSR1, ZNF35, INTS15, ARMC7, IQCH, NR1D1, GTF2H3, DHRS1, EIF3A, CXCR1, LINC00659, U2SURP, USP39, CDX1, GK5, HERPUD1, PRKD3, TSNAX, C12orf42, RPAP2,
HYAL2, CD81, MAP2K5, TACC1, CCDC51, DNASE1L3, PLB1, MRPS14, TMEM182, MRPS16, FNTB, GSDMC, THAP6, SND1, SCAF11, RNF216, CMAHP, SLC44A2, COIL, LINC00654, WDR75, IRAK1, AQR, GEMIN4, SAMD14,
DENND10, NOL10, FEM1C, MIX23, CHRNA2, LINC00623, ABHD5, PPP2R3C, TMEM150A, ECE2, PPP2R1B, ALKBH2, MRPS34, ZC3H18, KLHDC7B, RC3H2, ZNF354A, IFT140, LRCH1, TMEM14C, SKIC3, ASB7, STK16, MYO6, PRPF40A

Decreased expression (300):
ASH2L, RBM45, CDC23, PGAP3, UQCC6, SLC30A9, UBE2D2, POP4, AP1G1, IKBKG, SPAG7, ADCY7, MRGPRG-AS1, ZNF875, VPS4B, MMS19, RAPGEF6, UBOX5, ZNF281, USP14, ASH1L-AS1, GAMT, NR2C2, PCID2, PICALM,
UBE2G1, ZNF843, RCBTB1, APLF, ANKRD13C, DNAJC7, CCDC22, TJP3, PIN4, YTHDC2, STAMBP, FOXK2, TOR1AIP2, CISD2, HGS, TMEM41A, HSPA9, HAPSTR1, PKNOX1, BAHD1, ALG14, VPS37C, CLOCK, AGFG1, MRPS35,
PPP4R2, GORASP2, NAF1, MCTS1, LOC147791, CFDP1, CCL22, RFWD3, TCL6, SNORA78, CALHM1, LOC100132884, ADCK1, TAB1, LOC286149, ARL5A, PCNX1, PIGL, ACOT8, NDUFC2, MAPK6, ZBTB2, SLC20A2, FAM53C, ZNF32,
GRK6, KANSL3, BCORL1, CREBZF, EMC7, PLEKHA3, BCAS3, ERLEC1, NAIF1, TBL2, MSTO1, EWSR1, THAP11, LRRC27, HSPA14, RABEPK, MGRN1, ELAC1, CHST10, BCRP3, KRTAP10-11, HMOX2, RDH11, MYL7, NDST1,
ERCC8, ARMC10, C2orf69, LOC93622, FANCL, ZCCHC17, SPRYD4, TYW5, LARP1, COPS2, FBXL5, LRFN1, ABCE1, LYRM1, USP9X, LOC200609, YWHAQ, CLPX, PRR4, TMEM18, DDI2, ZNF57, RAB22A, ASNS, CFAP410,
ZNF26, MKRN1, ARL5B, FOLR1, HNRNPL, LOC338963, UBLCP1, LOC400620, CSDE1, NUFIP2, CTNNB1, DNAJC30, BTBD9, LOC283045, VBP1, TLK1, PWWP2A, TSPAN14, PHF7, C1orf52, CNOT9, ATP5ME, TM9SF3, ASMTL-AS1, ERCC3,
VTI1A, TUBA3C, GTF2H4, SPART, VPS52, TCF20, TNFRSF18, ZNF706, LOC158960, ABCC10, MYLK2, TMUB2, MOS, TRAF7, ZNF691, MTMR12, ELP1, ATXN10, AKR1E2, DLG1, UBQLN1, KCTD18, DNM2, DYNLRB1, KPNA1,
ARFGAP2, TMEM126B, ANAPC5, MPI, SLC71A1, TRPV3, UBE3B, METAP1, PER3P1, AFG3L2, SLC30A3, NLRP8, PIH1D1, C10orf67, ALKBH6, PIGN, SAAL1, PIKFYVE, CXorf38, MED14, RSPH10B2, ZNF582, AP2B1, ZNF830, NUP188,
SUN1, PSMD9, PDHX, LYPLA2, APP, NUP133, CINP, LSM3, OR7E156P, GRIPAP1, USP25, CTLA4, ADCK2, CREM, CAMSAP1, LINC00269, CBFA2T2, FLJ30064, SEPTIN12, IVD, MTHFR, RBM33, STK25, PANK3, SLC25A19,
ZNF223, LIMD1-AS1, PRPS1, RNMT, PANK2, RBSN, TRAV8-3, PTK2, TXNL1, SLC4A1, PGS1, DDA1, BTD, SP3, UBR2, SETD3, MAP2K2, TMEM115, SHBG, TMEM250, VGLL2, CPA4, CPN1, DNAJC8, FECH,
HOXB9, RHOF, RNF40, DERL1, TXNDC11, DOLK, RASIP1, LINC00607, ZDHHC16, BPNT2, ELOA, MED7, SENP5, TCTN2, CCL19, TMEM9, TAF10, CCNYL1, TBC1D20, AOC2, SLC7A4, HDAC9, TRMT10B, MESP1, RAB5A,
LOC283070, NICN1, USP27X, C2CD4B, PRDX3, CLASP1, PEX11B, FHIP1B, STYXL1, ART1, ZBTB22, TECTA, MTX3, TBC1D22A, YY1, GPRC5D, H2AC15, MIMS1, ZNF384, RNF10, CWC15, RNF214, UVRAG, STRN, CAND2
